Organism: Candida tropicalis MYA-3404
Source: Gene Ontology annotations
Aspect: biological process
Evidence codes: IEA electronic annotation

Genes annotated directly (3):
- GIN4 (protein kinase): acts upstream of or within, IEA
- CST20 (mitogen-activated protein kinase kinase kinase kinase): acts upstream of or within, IEA
- CDC42 (Rho family GTPase): acts upstream of or within, IEA

Further genes annotated to more specific terms (21):
- CPH2 (Cph2p)
- CPH1 (homeodomain family transcription factor)
- HGC1 (cyclin)
- HST7 (mitogen-activated protein kinase kinase)
- HAT2 (Hat2p)
- GLE1 (nucleoporin)
- TEC1 (transcription factor TEC1)
- UME6 (Zn(II)2Cys6 transcription factor UME6)
- RAP1 (DNA-binding transcription factor)
- HMO1 (Hmo1p)
- SNF5 (Snf5p)
- MAC1 (Mac1p)
- ASH1 (DNA-binding transcription repressor)
- MCM1 (transcription factor)
- CDC5 (polo kinase)
- SWI1 (Swi1p)
- WOR1 (transcription factor WOR1)
- HSL1 (protein kinase)
- HAT1 (histone acetyltransferase catalytic subunit)
- FKH2 (forkhead family transcription factor)
- STP1 (Stp1p)

GO term: regulation of cell growth
Any process that modulates the frequency, rate, extent or direction of cell growth.
Identifier: GO:0001558
Parent terms: is a regulation of growth; is a regulation of cellular component organization
Regulates: regulates cell growth
Child terms with annotated genes: positive regulation of cell growth (14); negative regulation of cell growth (5); regulation of pseudohyphal growth (21)
